# ion channel regulator activity

Organism: Sus scrofa
Source: Gene Ontology annotations
Aspect: molecular function
Evidence codes: IBA biological aspect of ancestor; IEA electronic annotation

Modulates the activity of a channel via direct interaction with it. A channel catalyzes energy-independent facilitated diffusion, mediated by passage of a solute through a transmembrane aqueous pore or channel.

Genes annotated directly (1):
- UNC93A (unc-93 homolog A): enables, IBA

Genes annotated directly: enables, IEA (6):
A0A5G2QQF7, FXYD1, FXYD2, FXYD3, FXYD4, FXYD5

Further genes annotated to more specific terms (97):
- A0A4X1VA51
- ADRB2 (adrenoceptor beta 2)
- AKAP9 (A-kinase anchoring protein 9)
- AMIGO1 (adhesion molecule with Ig like domain 1)
- ATP2A2 (ATPase sarcoplasmic/endoplasmic reticulum Ca2+ transporting 2)
- BSND (barttin CLCNK type accessory subunit beta)
- CABP4 (calcium binding protein 4)
- CABP5 (calcium binding protein 5)
- CACNG1 (calcium voltage-gated channel auxiliary subunit gamma 1)
- CACNG4 (calcium voltage-gated channel auxiliary subunit gamma 4)
- CACNG6 (calcium voltage-gated channel auxiliary subunit gamma 6)
- CACNG7 (calcium voltage-gated channel auxiliary subunit gamma 7)
- CAV3 (caveolin 3)
- CDK5RAP1 (CDK5 regulatory subunit associated protein 1)
- CFTR (CF transmembrane conductance regulator)
- CLCN2 (chloride voltage-gated channel 2)
- COMMD1 (copper metabolism domain containing 1)
- DPP10 (dipeptidyl peptidase like 10)
- DPP6 (dipeptidyl peptidase like 6)
- ENSA (endosulfine alpha)
- FGF11 (fibroblast growth factor 11)
- FGF12 (fibroblast growth factor 12)
- FGF13 (fibroblast growth factor 13)
- FGF14 (fibroblast growth factor 14)
- FKBP1B (FKBP prolyl isomerase 1B)
- GEM (GTP binding protein overexpressed in skeletal muscle)
- GRM2 (glutamate metabotropic receptor 2)
- GRM3 (glutamate metabotropic receptor 3)
- ITPR1 (inositol 1,4,5-trisphosphate receptor type 1)
- KCNAB1 (potassium voltage-gated channel subfamily A regulatory beta subunit 1)
- KCNAB3 (potassium voltage-gated channel subfamily A regulatory beta subunit 3)
- KCNB1 (potassium voltage-gated channel subfamily B member 1)
- KCNB2 (potassium voltage-gated channel subfamily B member 2)
- KCNE1 (potassium voltage-gated channel subfamily E regulatory subunit 1)
- KCNE2 (potassium voltage-gated channel subfamily E regulatory subunit 2)
- KCNE4 (potassium voltage-gated channel subfamily E regulatory subunit 4)
- KCNE5 (potassium voltage-gated channel subfamily E regulatory subunit 5)
- KCNF1 (potassium voltage-gated channel modifier subfamily F member 1)
- KCNG1 (potassium voltage-gated channel modifier subfamily G member 1)
- KCNG2 (potassium voltage-gated channel modifier subfamily G member 2)
- KCNG3 (potassium voltage-gated channel modifier subfamily G member 3)
- KCNG4 (potassium voltage-gated channel modifier subfamily G member 4)
- KCNIP1 (potassium voltage-gated channel interacting protein 1)
- KCNIP3 (potassium voltage-gated channel interacting protein 3)
- KCNMB1 (potassium calcium-activated channel subfamily M regulatory beta subunit 1)
- KCNMB2 (potassium calcium-activated channel subfamily M regulatory beta subunit 2)
- KCNMB3 (potassium calcium-activated channel subfamily M regulatory beta subunit 3)
- KCNMB4 (potassium calcium-activated channel subfamily M regulatory beta subunit 4)
- KCNS1 (potassium voltage-gated channel modifier subfamily S member 1)
- KCNS2 (potassium voltage-gated channel modifier subfamily S member 2)
- KCNV1 (potassium voltage-gated channel modifier subfamily V member 1)
- KCNV2 (potassium voltage-gated channel modifier subfamily V member 2)
- LAMP1 (lysosomal associated membrane protein 1)
- LAMP2 (lysosomal associated membrane protein 2)
- LRRC26 (leucine rich repeat containing 26)
- LRRC3 (leucine rich repeat containing 3)
- LRRC38 (leucine rich repeat containing 38)
- LRRC3C (leucine rich repeat containing 3C)
- LRRC52 (leucine rich repeat containing 52)
- LRRC55 (leucine rich repeat containing 55)
- LYNX1 (Ly6/neurotoxin 1)
- MCUB (mitochondrial calcium uniporter dominant negative subunit beta)
- NEDD4 (NEDD4 E3 ubiquitin protein ligase)
- NEDD4L (NEDD4 like E3 ubiquitin protein ligase)
- NRXN3 (neurexin 3)
- PACSIN3 (protein kinase C and casein kinase substrate in neurons 3)
- PCSK9 (proprotein convertase subtilisin/kexin type 9)
- PTPN3 (protein tyrosine phosphatase non-receptor type 3)
- RANGRF (RAN guanine nucleotide release factor)
- RASA3 (RAS p21 protein activator 3)
- REM1 (RRAD and GEM like GTPase 1)
- REM2 (RRAD and GEM like GTPase 2)
- RRAD (RRAD, Ras related glycolysis inhibitor and calcium channel regulator)
- SCN1B (sodium voltage-gated channel beta subunit 1)
- SCN2B (sodium voltage-gated channel beta subunit 2)
- SCN3B (sodium voltage-gated channel beta subunit 3)
- SCN4B (sodium voltage-gated channel beta subunit 4)
- SGK1 (serum/glucocorticoid regulated kinase 1)
- SGK3 (serum/glucocorticoid regulated kinase family member 3)
- STAC (SH3 and cysteine rich domain)
- STAC3 (SH3 and cysteine rich domain 3)
- STIM1 (stromal interaction molecule 1)
- STIM2 (stromal interaction molecule 2)
- STIMATE (STIM activating enhancer)
- STOM (stomatin)
- STOML3 (stomatin like 3)
- SUMO1 (small ubiquitin like modifier 1)
- TMC7 (transmembrane channel like 7)
- TMEM168 (transmembrane protein 168)
- TMPRSS3 (transmembrane serine protease 3)
- TNNI3 (troponin I3, cardiac type)
- TSPAN13 (tetraspanin 13)
- WNK1 (WNK lysine deficient protein kinase 1)
- WNK2 (WNK lysine deficient protein kinase 2)
- WNK3 (WNK lysine deficient protein kinase 3)
- WNK4 (WNK lysine deficient protein kinase 4)
- YWHAH (tyrosine 3-monooxygenase/tryptophan 5-monooxygenase activation protein eta)

Identifier: GO:0099106
Parent terms: is a channel regulator activity
Child terms with annotated genes: calcium channel regulator activity (28); ion channel inhibitor activity (23); potassium channel regulator activity (44); sodium channel regulator activity (23); chloride channel regulator activity (3)
